histone H3K18 ubiquitin ligase activity
Xenopus laevis, Gene Ontology annotations

Catalysis of the transfer of a ubiquitin molecule to histone 3 at the lysine-18 residue.

Identifier: GO:0140248
Parent terms: is a histone H3 ubiquitin ligase activity
Aspect: molecular function
Evidence codes: ISS sequence or structural similarity

Genes annotated directly (1):
- uhrf1.S (ubiquitin-like with PHD and ring finger domains 1 S homeolog): enables, ISS
